# PBX3_ENCODE

Organism: Homo sapiens
Source: Enrichr library ENCODE and ChEA Consensus TFs from ChIP-X
Set type: target genes near binding peaks of a transcription factor in ChIP experiments

Genes (1269):
PPFIBP1, ZBED5, PCYT1A, ZNF776, ZBTB25, RAB5C, INSR, GALNT18, LOC100131655, ATXN2, AAMP, AARS1, PIP4P1, DDX39A, BLOC1S3, WDR6, UBE2C, FKBP2, H4C16, TMEM9, SPAG7, CCDC88A, INTS4, EPHA7, DSTYK,
NONO, CCNL1, ZBTB4, BAIAP2, UCKL1, PRC1, MED7, PRPF8, KAT6A, HCG25, ITSN1, E4F1, ANKRD16, TLE3, CALR, PCLAF, MTOR, PPP1R9B, TOP2A, HS3ST3B1, NLK, NUCKS1, KPNB1, RHPN1-AS1, RBL2,
ATAD2, PRDM7, ORC2, LETM2, MIR4530, USP5, PCDH10, ENO1, PABPN1, MRPL28, ZNF431, PPP2R5E, MAP3K9, JARID2, CCNL2, AKAP8L, GTF2A2, WASF3, ZFYVE21, ZNF799, TRNP1, GAPDH, ATP6AP1, MIR658, ARHGAP19-SLIT1,
ATP5F1B, RNF13, RBM4, ARAF, WTAP, C19orf48P, ZNF691, ZNF552, LMBR1L, NATD1, ZNF775, KMT5C, ULK3, POLE, IST1, KIAA0232, RNU11, SORT1, ARL15, GPR158, GABPB1, H3-3B, FUS, MON1B, CASKIN2,
TUBA1B, TSACC, GET4, ANKRD27, ERAP1, PXMP2, ME2, GBA1LP, MKKS, WDR74, PRMT1, DCAF15, PRR13, USP20, ZNF564, ATP1A3, ZNF276, HNRNPC, CHCHD7, SPPL3, CEP152, TIAM1, XRCC3, TCP1, RPS6KB2,
IER5L, ZBTB5, SNX25, IGSF9B, ITGB1BP1, HLTF, BBS12, RAB8A, SNORD2, ABHD8, ERCC2, YWHAZ, PTMA, SLC52A2, ALKBH5, EIF4EBP3, AP4M1, KDM3A, HNRNPAB, RELCH, DAZAP2, EARS2, H4C2, PTPN13, HDGFL2,
USP16, KLHL25, PTBP1, SNORD49A, LIN37, SMOC1, R3HDM1, TPCN1, POLR2A, SLC26A2, ZC3H6, FOXO1, CEP89, PLAG1, YBX1, DTX4, PPP1CC, KCNAB2, BRWD1-AS1, SNRNP70, EIF2B2, CRLF3, MAP1LC3B, TMCC2, NXPE3,
AMD1, C12orf57, GTPBP1, STK11, SSBP3, NKX3-2, ATP5PD, TFAP4, FBXL6, HIF1A, MALAT1, BNIP3L, WHAMM, BMF, ZNF726, DAPK3, CTNNB1, MTMR12, TARS2, RNF34, ZRANB3, SCARNA13, EVI5L, EPHA4, SWSAP1,
ZNF200, CREB3L4, MAML3, TCF12, MIR4442, TAGLN2, MTFR1, EIF5, RBSN, OGT, CHTF18, RTN4, ZBTB1, YWHAQ, GPR137, STT3A, SNORD35B, PPP1R15A, BMAL1, TLE4, ETV5, STARD3NL, CSKMT, C5orf22, IRS2,
LTN1, NUP98, SNHG10, PIM3, FKBP14, FHIT, EIF2AK3, MACO1, HYKK, FICD, PAF1, ZSWIM8, TMEM53, C19orf25, DCUN1D4, ITPKC, UBE2B, ABHD2, RBX1, LRP6, ANKRD11, SP1, MIGA2, SUOX, SSBP2,
ZNF14, ZBTB20, SNORD49B, INTS3, CHD8, PRKACA, FAM76A, NXF1, ZKSCAN2, PAFAH2, ACTR1A, DCAF7, ZNF430, SELENOI, ZC3H10, SMDT1, ATPAF2, JPT2, SEPHS2, C1QTNF6, TCF3, CDCA2, VAMP1, RALGPS1, GABARAP,
LIX1L, RRAGC, HMG20A, USP3, YJU2, DDX49, CD320, BMS1, RHOB, CNTN1, PRPF40A, H4C8, RPLP0, NAXD, UBE2S, ZNRF2, GOT1, STK17A, STARD7, EIF1, AFG2B, DDX11, KHDRBS2, IER3, PRADC1,
PFKFB4, FKBP3, TOM1, H2BC5, ORC6, CNOT3, RAD51AP2, TMTC4, SNORD18A, OTX1, USF3, ZMYM5, RFWD3, PER3, TYMP, H2AC20, MAP2K3, SP4, IL11RA, OTULINL, ARHGEF1, HAUS7, MPND, PGAM2, GLIPR1L2,
CLIC4, ANP32A, POLD2, CETN4P, FAM174C, ATXN2L, SUN2, ZNRD2, FLII, BIRC6, HTT, CSE1L, NBR1, ASPH, CLTC, CEP131, MED19, AVPI1, GBA1, ZNF669, OTUB2, STX5, RFX3, PANK2, PER2,
CCDC77, WDR89, PXMP4, EFNB2, COPZ1, MCM7, DNAJB2, PDP2, NR3C2, PPFIA3, KMT2E, MIR4651, RPL36AL, TRAFD1, LRCH4, CFAP20, PHF14, ZSWIM1, LCMT1, FYN, PAIP2B, MED30, CNOT1, TRIM32, SFXN5,
ACAP2, TM2D2, PDIA6, RNF20, FBXO24, ADAD2, ANP32E, GUK1, TAF13, WBP1, NISCH, HNRNPH3, PRR11, SKA2, PHTF2, ERC2, WDPCP, DPY19L3, UBP1, PIDD1, TRIM9, PPM1K, SRSF7, ADGRF3, WDTC1,
UBE2D2, NDUFAF8, H4C4, NABP1, GFPT1, FASN, BAZ1B, TOMM40L, ELAVL1, GLCE, ERG28, SPRY1, SPRYD3, NMT1, TESK2, DUSP10, EIF4A1, RUVBL2, ZSCAN32, CHAF1A, MLLT1, DIAPH3, KANK3, GNAZ, TMX2-CTNND1,
MTFP1, SRP19, FANCF, UBTD1, CEP95, MEF2A, TRIP4, NAIF1, KDM4A, ORMDL2, ANKHD1, NRXN2, PPP3CA, KSR2, TNNC1, CYP2R1, TK1, ALKBH7, BTD, TRIO, ABCB8, RMI1, PBX1, CERS6, MPV17,
ZNF211, TBC1D10B, TMEM230, MIR17HG, MED29, ALG11, RPL18A, SPPL2A, IFFO1, RPS11, KCTD7, OSBPL2, ACOX1, MIEF2, BCAS3, STPG1, PEF1, MYH10, AGPAT1, NUFIP2, MIR4674, FRMD5, ENSA, ARMC6, MATCAP1,
SNORA10, CAST, AZIN1, TDP1, HTT-AS, PKNOX1, SFXN3, TPI1, ALDH16A1, MPRIP, DDX5, BPGM, RNF139, RAD23A, AK2, GYS1, GTPBP3, PGD, CANX, SETD5, ZNF367, PDXP, ZNF670-ZNF695, KDM5A, NUP62,
MEX3C, COPS7A, FBXL17, HINFP, PIH1D1, SNORA44, HBP1, FAAP24, HAGH, IDH3G, RAB40C, ZBTB7B, RAB3A, KANSL3, MAPK8IP3, DNAJC14, CDKN1B, CDK2AP2, HSPA2, TRMT10A, NSMCE1, ZNF254, AACS, SCAMP2, EPB41,
INIP, DCAF5, TBL1X, KLF5, WBP1L, COPE, FUT8, CD63, CYB5A, DEPP1, LINC00324, SLX4IP, TMEM170A, FOXJ3, H2BC4, FBH1, LRP10, CCNG1, PROSER3, MRPL37, EIF4A2, MIIP, ID2, LOC100506368, S100PBP,
HIBADH, ADORA2B, MTHFD2, ZNF174, CHFR, DROSHA, ZNF513, CD68, PHF21A, BABAM1, OSBPL3, GRPEL1, BCL2L1, VPS35, TNRC6B, ABCA7, FAM120A, DENND2C, OGDH, UGP2, BTG1, MPHOSPH8, RSPH4A, SLC25A19, NFYB,
SLFN5, CPSF3, H1-4, LOC145783, TLE6, RPPH1, GOLIM4, STX8, AKAP8, RPS26, HERC3, XPO1, CHD2, CAMTA1, TSPAN4, ASPM, POR, PPP1R7, LCORL, MIR638, RABGGTA, ZDHHC24, SPC24, ZMYM4, ACYP1,
AP3M2, TRIM45, FOXO3, GDI2, NF2, HDAC11, FANCM, WFS1, GATAD2A, NCK1, ZNF417, H2AZ2, ZNF34, ERICH1, ORAI3, ZNF335, SIRT4, MRTFA, OXSR1, ERCC1, CEBPG, ZNF789, ZWILCH, HNRNPK, ACTN3,
SMARCA2, RNF6, HEXIM2, MDM2, EEA1, LYNX1, CCNG2, ZNF17, ASF1B, ZDHHC13, KLLN, DNM2, BBX, ESR2, GRK6, UVRAG, LPXN, CHCHD2, EIF4G2, FAM120AOS, ATP6V0E2, MZF1, ATR, OIP5-AS1, ABHD17B,
POLDIP3, HES4, SMAD2, YARS1, DPP3, ARL4A, SNORA67, PMS1, COQ7, ATF5, TRAF7, AP5Z1, KLHDC3, BAD, ENO1-AS1, POLRMT, RTRAF, SPRED1, CENPA, SNORD104, SARNP, ZNF138, STX7, NIPAL3, PRR7,
NFIA, SMPD1, KAT5, OXLD1, SLC25A28, MIR663A, TBC1D12, HACL1, GPBP1, SNORA57, RTTN, COX6B1, CLTCL1, PODNL1, DYRK1A, MEGF9, HPCAL4, VPS9D1, JUND, TUBGCP6, FLAD1, TRAPPC6A, PTEN, PACSIN2, NR2C2,
IBA57, FAM117A, DDA1, H2AJ, DRC10, KCTD2, DRAP1, MAZ, AP2A1, SELENOO, HNRNPLL, C11orf68, NDUFA12, SYNRG, ZNF518A, ZNF695, H2BC21, ZDHHC9, NPHP4, PBLD, PJA2, PLIN3, JPT1, IL4I1, SNORA16A,
CREBRF, ZNF3, AMER1, ACTB, HNRNPA1, RNF5P1, KMT5B, CCDC61, LOC148413, MAST4, PLCG1, EPHB3, NACA, ZNF236, SAP30L, PSMB10, MEF2D, RBM27, TXNDC16, NFE2L2, CNNM2, ZFAND3, PMF1, RNU4ATAC, TTI2,
C12orf60, HMGN3, RPN2, ZNF92, AKAP13, PCP4L1, ORMDL1, RGS5, ZNF581, GPR137C, GATAD2B, CREB3L3, CFAP52, STARD5, AFMID, HIP1, PASK, PPP3CA-DT, CHD6, HSPB6, MXD4, PIGN, ACTR1B, KIAA0513, LOC81691,
SYCE2, NGDN, TRAPPC11, TOM1L2, PPP2R5A, CAND1, ANAPC15, ABCA11P, P4HB, ERI2, SLC39A3, ZFAT, UPRT, ZCWPW1, SSR4, ZNF714, STIP1, ZNF101, FZD4, RBM39, DNAL4, GADD45B, H2BC11, RAB40B, VCP,
LMTK2, LOC100507217, CDCA3, RPUSD1, DOLPP1, MIR3188, UBFD1, MRPL34, IL6ST, MEPCE, UBC, DNAI3, TOP2B, CDR2, PET100, H3C2, AFF4, MYL6, RBM15, SLC27A1, ZNF678, SNHG12, PNKD, DCTN4, RAB4B-EGLN2,
USPL1, GOLPH3L, ING1, RBMX, CHLSN, JAG2, TMX2, SNORA64, ZSWIM4, AKTIP, TDRKH, IVNS1ABP, RMI2, MAP3K14, FAM76B, JMJD1C, HNRNPA1P10, JUP, PCYOX1L, TCERG1, CALM3, HNRNPA0, PFN1, MDH1, INCENP,
CCDC137, TMEM161A, SUGP2, EOLA2, GFM1, PMF1-BGLAP, OTUD5, SLC39A1, LMO4, RGL2, SOCS5, WBP11, EIF2B3, PHF1, SNORA50C, ERI3, MTF2, CTPS1, OSBP, CEP57, SCAND2P, CCT3, FRYL, MARCHF3, ARID4A,
MGAT2, HDAC4, WDR45, CCT7, ELAC2, MARCHF2, KDM5C, HEXIM1, ACTL6A, PSKH1, DNAJC27-AS1, NARF, PBX3, RAB4B, BAMBI, CBLB, ACTN1, ZNF77, DMWD, PAFAH1B2, INTS6, ANO8, DNAJC27, IZUMO4, NUMB,
ARL5C, SNORD60, CTNS, RCOR3, CCNI, ZNF724, RPS6KA5, MTG1, AASDHPPT, ACTR2, RPL4, BRWD1, MAF1, PRKD2, RBL1, LENG1, MSH2, FKBP8, RCOR1, RAB39A, P2RX6P, ZNF141, VPS53, C19orf73, B3GALT4,
SIX5, SCRIB, KCTD9, PRRT2, TANGO2, DRC3, H2AC21, ZNF443, TEN1-CDK3, RND1, ZNF774, ARL6IP6, TSEN54, TSC1, GABPB1-IT1, ZBTB3, MEA1, UBB, HMGCS1, CBX5, ATP6AP2, ZNF436-AS1, PLEKHA8, RWDD4, NXT1,
NUDC, RFX2, MIR181A2HG, GID4, PCNX3, H2AC4, H4C13, MAPK9, LMAN2, ZDHHC5, ATF4, NFE2L1, CCDC102A, JUNB, PFN4, GIPC1, RANGRF, CALM1, PSMB3, AKAP5, ENTPD4, DCAF4, HAPSTR1, CEP44, TSPAN31,
DNAJB5, APOLD1, CYCS, LOC644656, SNORD59A, ZNF837, TBC1D10A, BRPF3, MAML1, RNU12, COQ8B, CRYZL1, LINC00273, AJUBA, KDM4B, TRAF2, ZBTB8B, LOC730101, MMS19, NUBP1, LLGL1, ARMH1, PLEKHG2, CYB5R5, ZFP91,
ATF7, TEPSIN, ANKRD54, CBX8, CREB3L2, MIR639, ZNF680, G3BP1, TUBB4B, GNL3L, PNN, TMEM160, ZNF670, SHPK, H1-3, ZSCAN20, NOTCH1, XAB2, HYCC1, AP1G1, TAF7, LRRC56, ZNF555, TEN1, LOC283194,
HEMK2, MYH9, MLH1, MECP2, TRIM35, KATNAL2, ATP7B, TSPAN15, C9orf78, MAP3K11, KHSRP, FMNL3, FAM111B, PDE6D, BBS10, SRSF4, MCU, ZNF143, PSMD4, DLGAP5, TMEM198B, UXT, KMT5A, ADO, ARHGEF12,
PHF20, SH3GL1, ENTPD7, SEC22A, MTTP, GNA12, TEDC1, ADNP, PGAP2, SUFU, MEAK7, GBF1, SNORD61, SNORA48, KDM7A, KAT7, MDC1, EPM2AIP1, PPP1R15B, MSANTD4, RNF4, KDM6A, SP2, EEF1A1, CDK5R2,
LSM4, H1-2, CALM2, HEMK1, PHIP, SLC25A42, PADI2, RPL41, TMEM60, ZSWIM3, IFT27, COPG2, C2CD5, PARP2, NFATC2IP, ISOC2, YIF1A, NEMP1, H2AC11, RGS9BP, GNB2, RUVBL1, FTL, PSMA3-AS1, FAHD1,
B3GAT3, PLCL1, POGZ, RPUSD3, MSMO1, AMDHD2, CDC25A, SACK1E, ZCCHC14, OPA3, MIR150, CYTH2, ZNF687, MPZL1, KBTBD3, MAP3K3, RAB11B, COPS3, ARVCF, H3C11, HSPA5, ATP5F1E, SLF2, SHKBP1, RHPN1,
TNRC18, HES1, SFPQ, WDFY1, SCAI, POLR2L, ERV3-1, RAB5B, COMMD1, MTHFD1, SLC15A4, ZMYM3, CIT, ROGDI, SHARPIN, KIF1B, UBALD2, RRBP1, ANKZF1, CTTNBP2NL, STAT3, FOXK2, ZMYM2, PDPK1, C9orf85,
ATG9A, GPR108, SP3, PGK1, MTRFR, GLCCI1, PTK2B, TMEM45A, SNHG29, HOOK1, ACOT8, MPV17L2, ZNF823, DCAF11, MOB3A, RAP2B, MRPL18, PAN2, FBXO36, MAFA, ARHGAP19, STIL, TLE1, YPEL2, GLS,
COX8A, DHCR7, WDR81, TOMM5, ADAM9, LAPTM4A, BICRA, POLR3A, GABPB2, SECISBP2L, PWWP2A, PKM, GLRX5, ZNF436, BUB3, TTLL5, TECR, KAT6B, TMSB4X, ZNF195, ZFP91-CNTF, CNOT6L, NUF2, ITFG2, IP6K1,
INPP5A, PPM1D, HRAS, PPM1B, PDZD7, MIR22HG, DRC12, MEIS2, PLEKHH2, TRIP12, H2AC6, FAM161A, FLJ21408, TTBK2, MIR4470, DYNLRB1, ZNF281, H4C3, EEF1AKMT1, MBOAT2, HSP90AB1, PEAK1, PGP, POLD4, FBXO8,
SLC46A3, GNA11, FBXO31, CHPF2, RFX1, SAMD4B, FIMP1, ANKHD1-EIF4EBP3, PC, LENG9, CDK16, GSK3B, HMGCL, OS9, ADRM1, MROH8, PPIA, SLC25A25, CYP51A1, NFKBIA, EFCAB11, DCAKD, PCF11, ZBTB7A, CHMP2A,
MIR4479, SLC41A1, IGF2BP3, APPL1, NCOA2, C22orf39, PPP6R3, VBP1, HNRNPR, LOC100507373, HEY1, KANSL2, CDH15, TOB2, LAMTOR4, ELMO2, LOC440600, RSBN1L, IER5
